# Budd-Chiari syndrome

Organism: Caenorhabditis elegans
Source: Alliance of Genome Resources disease annotations
Evidence codes: IEA electronic annotation

A hepatic vascular disease that is characterized by a spectrum of disease states, including anatomic abnormalities and hypercoagulable disorders, resulting in hepatic venous outflow occlusion.

Associated genes (1):
- mthf-1 (putative methylenetetrahydrofolate reductase (NADPH)): implicated via orthology, IEA based on MTHFR (Hsa)

Identifier: DOID:11512
Synonyms: BDCHS; Chiari's syndrome; Chiaris syndrome; Chiari syndrome; hepatic vein thrombosis; hepatic venous outflow obstruction
Parent terms: is a syndrome; is a hepatic vascular disease; is a Venous Thrombosis
